GO term: interstrand cross-link repair
Species: Pseudomonas aeruginosa PAO1
Database: Gene Ontology annotations
Description: Removal of a DNA interstrand crosslink (a covalent attachment of DNA bases on opposite strands of the DNA) and restoration of the DNA. DNA interstrand crosslinks occur when both strands of duplex DNA are covalently tethered together (e.g. by an exogenous or endogenous agent), thus preventing the strand unwinding necessary for essential DNA functions such as transcription and replication.
Identifier: GO:0036297
Synonyms: ICL repair
Parent terms: is a DNA repair
Aspect: biological process
Evidence codes: IBA biological aspect of ancestor; IEA electronic annotation

Genes annotated directly (3):
- PA1865 (Fanconi-associated nuclease): involved in, IEA
- PA2844 (hypothetical protein): involved in, IBA
- PA4634 (hypothetical protein): involved in, IBA
